# IFI44

Organism: Homo sapiens
Source: miEAA, miRTarBase mature

microRNAs (3):
hsa-miR-1-3p, hsa-miR-26b-5p, hsa-miR-146a-5p
